# 3-M syndrome

Organism: Rattus norvegicus
Source: Rat Genome Database disease ontology annotations
Evidence codes: ISO sequence orthology

A syndrome characterized by dwarfism, facial dysmorphia and skeletal abnormalities.

Genes annotated directly (1):
- Cul7 (cullin 7): ISO from CTD; ISO from ClinVar PMID:16142236

Further genes annotated to more specific terms (2):
- Ccdc8 (coiled-coil domain containing 8 subunit of 3M complex)
- Obsl1 (obscurin like cytoskeletal adaptor 1)

Identifier: DOID:0060241
Synonyms: 3M syndrome; dolichospondylic dysplasia; Gloomy Face Syndrome; Le Merrer syndrome; Miller-McKusick-Malvaux syndrome; Miller-McKusick-Malvaux-Syndrome (3M Syndrome)
Parent terms: is a autosomal recessive disease; is a syndrome; is a Muscle Hypotonia; is a Dwarfism
Child terms with annotated genes: Three M Syndrome 3 (1); Three M Syndrome 1 (2); Three M Syndrome 2 (1)
